Organism: Homo sapiens
Source: ChEA3 tissue library, muscle
Content: genes co-expressed with the factor in samples of this tissue

Co-expressed genes (300):
TUBGCP6, RTEL1-TNFRSF6B, BRD1, GIGYF1, TYK2, ZNF276, CROCC, SYMPK, MAN2C1, RECQL5, SBF1, TRMT2A, XRCC3, RTEL1, PHRF1, TSC2, PKD1P1, DGCR8, BRD9, GCN1, BRF1, NCOR2, KMT2B, CC2D1A, ZNF335,
INTS1, SNAPC4, RP4-800G7.2, MZF1, UBTF, MAP3K6, FAM193B, KLHDC4, LENG8, SCRIB, SFSWAP, FBF1, PKD1P6, C15orf62, DHX38, SIN3B, UBXN11, ZC3H4, SRCAP, DOCK6, BRPF1, GTF3C1, MAML1, MYBBP1A, SHANK3,
E4F1, KMT2D, PLCG1, FLYWCH1, PPP6R2, PKD1, KDM2A, EME2, TBCD, POLM, MYO19, TAOK2, KRI1, ARHGEF1, LZTR1, WASH6P, CICP14, INO80E, CLASRP, TSNARE1, AXIN1, EXD3, ZNF767P, TJAP1, MCM3AP,
CTBP1, UBN1, RGL4, NUMA1, ANAPC2, CEP131, CCNL2, APBB3, CC2D1B, NPIPA1, DDX51, TECPR1, INTS11, MAP3K11, DNAH1, LRP5L, HCFC1, TBC1D10B, CAPN15, CDK5RAP3, DIDO1, EIF4G1, WDR90, RPTOR, USP36,
PLEC, ZNF692, UPF1, ACIN1, TAF1C, SETD1A, DDX54, DMAP1, GAK, PTPN23, RP11-958N24.1, PRR12, DBNL, ZNF282, DAZAP1, MED12, ZBTB48, SNRNP70, SAFB2, ATG2A, EP400, BRME1, DNM2, PHLDB1, CYP2D6,
FLRT1, CDK10, FZR1, MAPK8IP3, DHX37, ZNF646, INPP5E, TMEM63A, QTRT1, SAFB, PPIL2, CDAN1, LRCH4, PHF2, PILRB, ATAD3B, PNPLA7, TOP3B, WASH5P, TNS2, USP20, HDAC6, SPEN, GGA3, WASH2P,
ANKRD13B, KAT2A, DUS1L, POLE, ACAP3, CCAR2, CTC-273B12.7, PHF8, PGS1, REXO1, NOTCH1, CTB-50L17.10, ATG16L2, AP000347.2, MGRN1, PELP1, MAD1L1, ASPSCR1, FOXK1, MUTYH, TRIM66, WRAP73, ARFRP1, ACCS, ZNF740,
TTLL3, ZNF212, FAM229A, PRPF6, AHSA2P, PIDD1, ANKMY1, SUPT6H, FLCN, INTS3, ZNF213, KDM5C, CASC3, SIPA1, PHYKPL, EHMT1, MYO15B, SETD1B, AARS2, MECP2, AHDC1, SNRNP200, ABCB8, NCAPH2, MBD6,
CUL9, IGHMBP2, RNASE10, CLK2, BRAT1, RP11-574F21.3, PRRC2B, TTC31, SEC16A, XAB2, RRP1, CRAMP1, STARD3, RALGDS, DDX11, RP11-368J22.2, SMARCC2, TBL3, RNF40, NFRKB, SGSM3, LY6G5B, ZSWIM8, ZNF862, BRD4,
RP11-22B23.1, WDR91, TRAPPC12, PI4KA, CREBZF, FHIP1B, POLG, WDR81, CPSF7, GBF1, SUN2, GRIPAP1, GGA1, ARHGEF11, MPRIP, HDAC10, UVSSA, WDR27, RBM10, DPH7, ANKS6, AC093838.4, RP11-1212A22.1, SELENOO, CDH23,
AMDHD2, TRRAP, RP11-927P21.7, TRIM65, MARK2, HNRNPUL2-BSCL2, TCOF1, SH3BP2, SYVN1, SGSM2, CXXC1, SLC17A7, PLA2G6, EWSR1, AARS1, DGKZ, TNK2, TBC1D9B, SLC26A10P, THRAP3, SUGP2, PNPLA6, PRRC2A, DTX2, YJU2B,
SPTBN4, BAHCC1, CHERP, CNOT3, LRRC14, KHNYN, RP11-274B21.3, NSUN5P1, PAN2, DLG5, MTG1, FCSK, NBEAL2, CIC, CREBBP, SRRM2, FBRS, STK11IP, UPK3BP1, CIZ1, PRPF8, TRMT1, ZNF142, SLC16A8, CSAD

Transcription factor: ZNF783 (zinc finger protein 783)
